microRNA set: KRT28
Species: Homo sapiens
Database: miEAA, NPInter mature

microRNAs (1):
- hsa-miR-1229-3p
